Succinate to proprionate conversion
Rattus norvegicus, PANTHER Pathway, Enrichment Map gene sets

Identifier: P02777
Note: members projected from human orthologs

Genes (2):
- Echdc1 (ethylmalonyl-CoA decarboxylase 1)
- Pccb (propionyl-CoA carboxylase subunit beta)
